PMC5390360 F2
Homo sapiens, Enrichr library PFOCR Pathways 2023

Study: PMC5390360
Set type: genes read from a pathway figure of a published paper
Resource: https://pfocr.wikipathways.org/

Genes (11):
- TSC2 (TSC complex subunit 2)
- BAD (BCL2 associated agonist of cell death)
- ULK2 (unc-51 like autophagy activating kinase 2)
- CAT (catalase)
- BCL2 (BCL2 apoptosis regulator)
- TG (thyroglobulin)
- GSK3B (glycogen synthase kinase 3 beta)
- MDM2 (MDM2 proto-oncogene)
- ULK1 (unc-51 like autophagy activating kinase 1)
- HK2 (hexokinase 2)
- MTOR (mechanistic target of rapamycin kinase)
